Organism: Homo sapiens
Source: HGNC gene groups

Members (2):
- PTGIS (prostaglandin I2 synthase)
- CYP8B1

Gene group: Cytochrome P450 family 8 (CYP8)
Identifier: HGNC group 1006
Parent terms: subgroup of Cytochrome P450s (CYP)
